Organism: Gallus gallus
Source: Gene Ontology annotations
Aspect: biological process
Evidence codes: IEA electronic annotation

Genes annotated directly (1):
- DAB2 (DAB adaptor protein 2): involved in, IEA

GO term: leading edge cell differentiation
The process in which relatively unspecialized cells acquire specialized structural and/or functional features of leading edge cells, cells at the front of a migrating epithelial sheet.
Identifier: GO:0035026
Parent terms: is a epithelial cell differentiation
